region of integument
Drosophila melanogaster, Alliance of Genome Resources curated wild-type expression

A region of cuticle and its underlying epidermis.

Identifier: FBbt:00007284
Parent terms: is a organ system subdivision; part of integumentary system
Child terms with annotated genes: sclerite (64); adult head capsule (43); ptilinum (1); postfrons (1); ocellar triangle (36); notum (41); pleurum (11); wing margin (53); tagmatic subdivision of integument (592); integumentary process (1); periphallic sclerite (15); phallic sclerite (4); vertex (36); section of wing margin (30)
Further genes annotated only to more specific terms: 593

Genes expressed here (1):
- sli (slit): (adult stage, in situ reporter) PMID:20667917
